Organism: Danio rerio
Source: ZFIN single-gene phenotypes, by affected structure or process
Aspect: biological process

Genes whose perturbation gives this phenotype (1):
- igsf11 (immunoglobulin superfamily member 11): (disrupted) igsf11<utr15e1/utr15e1> (AB) ZDB-PUB-120830-10

Phenotype: substrate-dependent cell migration, cell attachment to substrate
The formation of adhesions that stabilize protrusions at the leading edge of a migrating cell; involves integrin activation, clustering, and the recruitment of structural and signaling components to nascent adhesions.
Identifier: GO:0006931
Synonyms: substrate-bound cell migration, cell attachment to substrate
Parent terms: is a cell-substrate adhesion; part of substrate-dependent cell migration
